Swi5-Sfr1 complex binding
Candida dubliniensis CD36, Gene Ontology annotations

Binding to a Swi5-Sfr1 complex.

Identifier: GO:1905334
Synonyms: Sae3-Mei5 complex binding
Parent terms: is a protein-containing complex binding
Aspect: molecular function
Evidence codes: IEA electronic annotation

Genes annotated directly (2):
- DLH1 (recombinase): enables, IEA
- RAD51 (recombinase): enables, IEA
